Buschke-Ollendorff syndrome
Xenopus tropicalis, Alliance of Genome Resources disease annotations

A syndrome characterized by multiple subcutaneous nevi or nodules and osteopoikilosis that has material basis in heterozygous mutation in the LEMD3 gene on chromosome 12q14.3.

Identifier: DOID:0111536
Synonyms: BOS; dermatofibrosis lenticularis disseminata; dermatofibrosis lenticularis disseminata with osteopoikilosis; dermatoosteopoikilosis; disseminated dermatofibrosis with osteopoikilosis; LEMD3-RELATED CONDITION
Parent terms: is a autosomal dominant disease; is a syndrome; is a Isolated Osteopoikilosis
Evidence codes: IEA electronic annotation

Associated genes (2):
- lemd3 (LEM domain containing 3): implicated via orthology, IEA based on LEMD3 (Hsa)
- eln1 (tropoelastin 1): marker via orthology, IEA based on ELN (Hsa)
